Organism: Drosophila melanogaster
Source: FlyEnrichr library GO Biological Process 2018
Set type: genes annotated to a Gene Ontology biological process

Genes (10):
DnaJ-1 gcm gcm2 lz Mlf N Ser srp ush wg

Set: regulation of crystal cell differentiation (GO:0042689)
